opsin binding
Sus scrofa, Gene Ontology annotations

Binding to an opsin, any of a group of hydrophobic, integral membrane glycoproteins located primarily in the disc membrane of rods or cones, involved in photoreception.

Identifier: GO:0002046
Parent terms: is a protein binding
Aspect: molecular function
Evidence codes: IBA biological aspect of ancestor; IEA electronic annotation

Genes annotated directly (1):
- PRCD (photoreceptor disc component): enables, IBA

Genes annotated directly: enables, IEA (4):
ARR3, IFT20, SAG, SPTBN5
